# SG_2 iModulon

Organism: Bacillus subtilis 168
Source: iModulonDB, dataset modulome
Method: independent component analysis of an RNA expression compendium
Expression variance explained: 0.22%

Member genes:
- yizD (BSU_11549): unknown [Function unknown]
- sunI (BSU_21490): bacteriocin producer immunity protein

Category: Single Gene
